# ELF1 (E74 like ETS transcription factor 1) (part 4 of 9)

Organism: Homo sapiens
Source: GTRD 20.06
Method: at least one ChIP-seq meta-cluster of the factor in the promoter, -1000 to +100 bp from the transcription start site

Bound genes, continued:
ENSG00000245261, ENSG00000245281, ENSG00000245322, ENSG00000245468, ENSG00000245526, ENSG00000245552, ENSG00000245662, ENSG00000245694, ENSG00000245750, ENSG00000245768, ENSG00000245904, ENSG00000245910, ENSG00000245958, ENSG00000246095, ENSG00000246100, ENSG00000246115, ENSG00000246250, ENSG00000246263, ENSG00000246323, ENSG00000246334, ENSG00000246560, ENSG00000246596, ENSG00000246627, ENSG00000246877, ENSG00000246889,
ENSG00000246898, ENSG00000247199, ENSG00000247317, ENSG00000247324, ENSG00000247373, ENSG00000247381, ENSG00000247699, ENSG00000247735, ENSG00000247844, ENSG00000248015, ENSG00000248050, ENSG00000248092, ENSG00000248101, ENSG00000248121, ENSG00000248161, ENSG00000248173, ENSG00000248231, ENSG00000248235, ENSG00000248245, ENSG00000248275, ENSG00000248278, ENSG00000248334, ENSG00000248459, ENSG00000248461, ENSG00000248491,
ENSG00000248503, ENSG00000248528, ENSG00000248538, ENSG00000248564, ENSG00000248578, ENSG00000248585, ENSG00000248587, ENSG00000248590, ENSG00000248668, ENSG00000248693, ENSG00000248725, ENSG00000248727, ENSG00000248740, ENSG00000248755, ENSG00000248795, ENSG00000248821, ENSG00000248846, ENSG00000248861, ENSG00000248884, ENSG00000248909, ENSG00000248925, ENSG00000248993, ENSG00000248996, ENSG00000248999, ENSG00000249013,
ENSG00000249028, ENSG00000249085, ENSG00000249096, ENSG00000249098, ENSG00000249116, ENSG00000249141, ENSG00000249149, ENSG00000249189, ENSG00000249209, ENSG00000249216, ENSG00000249240, ENSG00000249249, ENSG00000249262, ENSG00000249330, ENSG00000249334, ENSG00000249345, ENSG00000249352, ENSG00000249357, ENSG00000249359, ENSG00000249372, ENSG00000249378, ENSG00000249406, ENSG00000249410, ENSG00000249421, ENSG00000249494,
ENSG00000249514, ENSG00000249540, ENSG00000249572, ENSG00000249590, ENSG00000249599, ENSG00000249650, ENSG00000249661, ENSG00000249666, ENSG00000249669, ENSG00000249673, ENSG00000249679, ENSG00000249686, ENSG00000249738, ENSG00000249740, ENSG00000249741, ENSG00000249773, ENSG00000249779, ENSG00000249819, ENSG00000249846, ENSG00000249881, ENSG00000249898, ENSG00000249955, ENSG00000249967, ENSG00000249996, ENSG00000250039,
ENSG00000250061, ENSG00000250106, ENSG00000250129, ENSG00000250156, ENSG00000250159, ENSG00000250222, ENSG00000250238, ENSG00000250257, ENSG00000250264, ENSG00000250282, ENSG00000250299, ENSG00000250309, ENSG00000250316, ENSG00000250321, ENSG00000250339, ENSG00000250343, ENSG00000250346, ENSG00000250347, ENSG00000250349, ENSG00000250362, ENSG00000250385, ENSG00000250387, ENSG00000250400, ENSG00000250437, ENSG00000250441,
ENSG00000250461, ENSG00000250488, ENSG00000250508, ENSG00000250519, ENSG00000250522, ENSG00000250538, ENSG00000250546, ENSG00000250600, ENSG00000250622, ENSG00000250629, ENSG00000250634, ENSG00000250644, ENSG00000250654, ENSG00000250666, ENSG00000250692, ENSG00000250705, ENSG00000250727, ENSG00000250752, ENSG00000250762, ENSG00000250770, ENSG00000250771, ENSG00000250825, ENSG00000250826, ENSG00000250900, ENSG00000250910,
ENSG00000250929, ENSG00000250938, ENSG00000250999, ENSG00000251003, ENSG00000251015, ENSG00000251107, ENSG00000251131, ENSG00000251151, ENSG00000251161, ENSG00000251187, ENSG00000251273, ENSG00000251279, ENSG00000251298, ENSG00000251301, ENSG00000251396, ENSG00000251405, ENSG00000251435, ENSG00000251445, ENSG00000251450, ENSG00000251461, ENSG00000251467, ENSG00000251508, ENSG00000251516, ENSG00000251535, ENSG00000251537,
ENSG00000251550, ENSG00000251553, ENSG00000251569, ENSG00000251571, ENSG00000251604, ENSG00000251614, ENSG00000251670, ENSG00000251675, ENSG00000251730, ENSG00000252139, ENSG00000252211, ENSG00000252296, ENSG00000252337, ENSG00000252408, ENSG00000252410, ENSG00000252580, ENSG00000253049, ENSG00000253105, ENSG00000253111, ENSG00000253125, ENSG00000253133, ENSG00000253172, ENSG00000253224, ENSG00000253234, ENSG00000253266,
ENSG00000253273, ENSG00000253288, ENSG00000253320, ENSG00000253330, ENSG00000253348, ENSG00000253379, ENSG00000253383, ENSG00000253390, ENSG00000253394, ENSG00000253395, ENSG00000253410, ENSG00000253413, ENSG00000253428, ENSG00000253477, ENSG00000253483, ENSG00000253543, ENSG00000253549, ENSG00000253552, ENSG00000253553, ENSG00000253563, ENSG00000253582, ENSG00000253603, ENSG00000253618, ENSG00000253623, ENSG00000253633,
ENSG00000253653, ENSG00000253669, ENSG00000253688, ENSG00000253695, ENSG00000253701, ENSG00000253702, ENSG00000253707, ENSG00000253720, ENSG00000253760, ENSG00000253784, ENSG00000253799, ENSG00000253817, ENSG00000253823, ENSG00000253852, ENSG00000253882, ENSG00000253884, ENSG00000253893, ENSG00000253912, ENSG00000253917, ENSG00000253919, ENSG00000253924, ENSG00000253945, ENSG00000253954, ENSG00000253966, ENSG00000253981,
ENSG00000254010, ENSG00000254013, ENSG00000254027, ENSG00000254051, ENSG00000254054, ENSG00000254067, ENSG00000254088, ENSG00000254091, ENSG00000254111, ENSG00000254134, ENSG00000254197, ENSG00000254262, ENSG00000254271, ENSG00000254272, ENSG00000254273, ENSG00000254275, ENSG00000254286, ENSG00000254305, ENSG00000254308, ENSG00000254314, ENSG00000254332, ENSG00000254333, ENSG00000254348, ENSG00000254363, ENSG00000254367,
ENSG00000254388, ENSG00000254427, ENSG00000254436, ENSG00000254454, ENSG00000254479, ENSG00000254481, ENSG00000254483, ENSG00000254536, ENSG00000254554, ENSG00000254607, ENSG00000254610, ENSG00000254633, ENSG00000254635, ENSG00000254670, ENSG00000254678, ENSG00000254687, ENSG00000254692, ENSG00000254699, ENSG00000254719, ENSG00000254727, ENSG00000254732, ENSG00000254733, ENSG00000254735, ENSG00000254762, ENSG00000254779,
ENSG00000254780, ENSG00000254791, ENSG00000254812, ENSG00000254854, ENSG00000254860, ENSG00000254887, ENSG00000254902, ENSG00000254929, ENSG00000254966, ENSG00000254973, ENSG00000254979, ENSG00000255007, ENSG00000255045, ENSG00000255050, ENSG00000255054, ENSG00000255073, ENSG00000255085, ENSG00000255093, ENSG00000255104, ENSG00000255121, ENSG00000255136, ENSG00000255139, ENSG00000255144, ENSG00000255145, ENSG00000255182,
ENSG00000255198, ENSG00000255207, ENSG00000255234, ENSG00000255236, ENSG00000255254, ENSG00000255257, ENSG00000255270, ENSG00000255292, ENSG00000255293, ENSG00000255299, ENSG00000255326, ENSG00000255330, ENSG00000255339, ENSG00000255376, ENSG00000255397, ENSG00000255400, ENSG00000255401, ENSG00000255427, ENSG00000255432, ENSG00000255439, ENSG00000255445, ENSG00000255471, ENSG00000255505, ENSG00000255507, ENSG00000255508,
ENSG00000255513, ENSG00000255517, ENSG00000255518, ENSG00000255519, ENSG00000255533, ENSG00000255568, ENSG00000255585, ENSG00000255595, ENSG00000255606, ENSG00000255663, ENSG00000255700, ENSG00000255730, ENSG00000255763, ENSG00000255790, ENSG00000255823, ENSG00000255835, ENSG00000255864, ENSG00000255872, ENSG00000255899, ENSG00000255916, ENSG00000255921, ENSG00000255966, ENSG00000255968, ENSG00000255992, ENSG00000256028,
ENSG00000256030, ENSG00000256035, ENSG00000256073, ENSG00000256100, ENSG00000256125, ENSG00000256128, ENSG00000256151, ENSG00000256164, ENSG00000256167, ENSG00000256196, ENSG00000256206, ENSG00000256209, ENSG00000256248, ENSG00000256276, ENSG00000256311, ENSG00000256372, ENSG00000256377, ENSG00000256379, ENSG00000256407, ENSG00000256417, ENSG00000256448, ENSG00000256464, ENSG00000256500, ENSG00000256514, ENSG00000256566,
ENSG00000256591, ENSG00000256594, ENSG00000256632, ENSG00000256633, ENSG00000256646, ENSG00000256661, ENSG00000256704, ENSG00000256708, ENSG00000256717, ENSG00000256742, ENSG00000256810, ENSG00000256825, ENSG00000256826, ENSG00000256852, ENSG00000256861, ENSG00000256927, ENSG00000256948, ENSG00000256950, ENSG00000256951, ENSG00000256966, ENSG00000256982, ENSG00000257052, ENSG00000257065, ENSG00000257126, ENSG00000257129,
ENSG00000257135, ENSG00000257137, ENSG00000257155, ENSG00000257159, ENSG00000257221, ENSG00000257231, ENSG00000257252, ENSG00000257254, ENSG00000257275, ENSG00000257303, ENSG00000257319, ENSG00000257327, ENSG00000257336, ENSG00000257341, ENSG00000257345, ENSG00000257355, ENSG00000257379, ENSG00000257433, ENSG00000257476, ENSG00000257488, ENSG00000257489, ENSG00000257512, ENSG00000257545, ENSG00000257622, ENSG00000257643,
ENSG00000257649, ENSG00000257680, ENSG00000257683, ENSG00000257718, ENSG00000257767, ENSG00000257800, ENSG00000257808, ENSG00000257818, ENSG00000257830, ENSG00000257839, ENSG00000257844, ENSG00000257878, ENSG00000257883, ENSG00000257894, ENSG00000257921, ENSG00000257935, ENSG00000257953, ENSG00000257986, ENSG00000258017, ENSG00000258038, ENSG00000258048, ENSG00000258051, ENSG00000258082, ENSG00000258101, ENSG00000258128,
ENSG00000258130, ENSG00000258168, ENSG00000258186, ENSG00000258197, ENSG00000258215, ENSG00000258224, ENSG00000258230, ENSG00000258244, ENSG00000258253, ENSG00000258256, ENSG00000258285, ENSG00000258290, ENSG00000258311, ENSG00000258325, ENSG00000258332, ENSG00000258376, ENSG00000258384, ENSG00000258402, ENSG00000258404, ENSG00000258411, ENSG00000258446, ENSG00000258457, ENSG00000258465, ENSG00000258467, ENSG00000258474,
ENSG00000258476, ENSG00000258503, ENSG00000258507, ENSG00000258529, ENSG00000258539, ENSG00000258542, ENSG00000258568, ENSG00000258569, ENSG00000258577, ENSG00000258590, ENSG00000258608, ENSG00000258611, ENSG00000258620, ENSG00000258623, ENSG00000258633, ENSG00000258653, ENSG00000258655, ENSG00000258658, ENSG00000258665, ENSG00000258666, ENSG00000258668, ENSG00000258674, ENSG00000258677, ENSG00000258691, ENSG00000258704,
ENSG00000258728, ENSG00000258743, ENSG00000258748, ENSG00000258754, ENSG00000258765, ENSG00000258777, ENSG00000258785, ENSG00000258790, ENSG00000258793, ENSG00000258802, ENSG00000258813, ENSG00000258881, ENSG00000258887, ENSG00000258901, ENSG00000258924, ENSG00000258941, ENSG00000258957, ENSG00000258982, ENSG00000258999, ENSG00000259003, ENSG00000259031, ENSG00000259053, ENSG00000259054, ENSG00000259059, ENSG00000259060,
ENSG00000259066, ENSG00000259068, ENSG00000259079, ENSG00000259080, ENSG00000259088, ENSG00000259098, ENSG00000259115, ENSG00000259130, ENSG00000259132, ENSG00000259144, ENSG00000259155, ENSG00000259164, ENSG00000259171, ENSG00000259201, ENSG00000259205, ENSG00000259215, ENSG00000259217, ENSG00000259235, ENSG00000259238, ENSG00000259242, ENSG00000259251, ENSG00000259265, ENSG00000259273, ENSG00000259280, ENSG00000259285,
ENSG00000259288, ENSG00000259316, ENSG00000259319, ENSG00000259322, ENSG00000259338, ENSG00000259347, ENSG00000259349, ENSG00000259353, ENSG00000259354, ENSG00000259363, ENSG00000259370, ENSG00000259374, ENSG00000259375, ENSG00000259378, ENSG00000259380, ENSG00000259404, ENSG00000259405, ENSG00000259424, ENSG00000259425, ENSG00000259433, ENSG00000259434, ENSG00000259461, ENSG00000259467, ENSG00000259474, ENSG00000259475,
ENSG00000259522, ENSG00000259531, ENSG00000259544, ENSG00000259557, ENSG00000259560, ENSG00000259562, ENSG00000259564, ENSG00000259577, ENSG00000259579, ENSG00000259580, ENSG00000259585, ENSG00000259592, ENSG00000259595, ENSG00000259609, ENSG00000259630, ENSG00000259641, ENSG00000259669, ENSG00000259685, ENSG00000259687, ENSG00000259692, ENSG00000259709, ENSG00000259717, ENSG00000259720, ENSG00000259725, ENSG00000259734,
ENSG00000259738, ENSG00000259747, ENSG00000259753, ENSG00000259755, ENSG00000259763, ENSG00000259784, ENSG00000259788, ENSG00000259799, ENSG00000259826, ENSG00000259827, ENSG00000259832, ENSG00000259839, ENSG00000259843, ENSG00000259863, ENSG00000259867, ENSG00000259910, ENSG00000259943, ENSG00000259953, ENSG00000259984, ENSG00000260000, ENSG00000260005, ENSG00000260007, ENSG00000260018, ENSG00000260031, ENSG00000260036,
ENSG00000260057, ENSG00000260081, ENSG00000260093, ENSG00000260101, ENSG00000260103, ENSG00000260148, ENSG00000260156, ENSG00000260170, ENSG00000260173, ENSG00000260174, ENSG00000260213, ENSG00000260219, ENSG00000260233, ENSG00000260249, ENSG00000260274, ENSG00000260281, ENSG00000260282, ENSG00000260285, ENSG00000260338, ENSG00000260341, ENSG00000260342, ENSG00000260347, ENSG00000260350, ENSG00000260352, ENSG00000260403,
ENSG00000260404, ENSG00000260411, ENSG00000260430, ENSG00000260443, ENSG00000260455, ENSG00000260475, ENSG00000260479, ENSG00000260493, ENSG00000260498, ENSG00000260519, ENSG00000260521, ENSG00000260526, ENSG00000260537, ENSG00000260549, ENSG00000260565, ENSG00000260572, ENSG00000260608, ENSG00000260622, ENSG00000260641, ENSG00000260657, ENSG00000260658, ENSG00000260668, ENSG00000260669, ENSG00000260680, ENSG00000260702,
ENSG00000260714, ENSG00000260729, ENSG00000260735, ENSG00000260742, ENSG00000260769, ENSG00000260774, ENSG00000260778, ENSG00000260782, ENSG00000260803, ENSG00000260806, ENSG00000260812, ENSG00000260851, ENSG00000260861, ENSG00000260874, ENSG00000260882, ENSG00000260889, ENSG00000260892, ENSG00000260899, ENSG00000260914, ENSG00000260927, ENSG00000260944, ENSG00000260976, ENSG00000260992, ENSG00000261002, ENSG00000261029,
ENSG00000261054, ENSG00000261067, ENSG00000261071, ENSG00000261092, ENSG00000261130, ENSG00000261147, ENSG00000261202, ENSG00000261215, ENSG00000261220, ENSG00000261235, ENSG00000261242, ENSG00000261303, ENSG00000261332, ENSG00000261348, ENSG00000261349, ENSG00000261416, ENSG00000261420, ENSG00000261423, ENSG00000261427, ENSG00000261431, ENSG00000261437, ENSG00000261439, ENSG00000261453, ENSG00000261459, ENSG00000261471,
ENSG00000261485, ENSG00000261487, ENSG00000261496, ENSG00000261514, ENSG00000261553, ENSG00000261574, ENSG00000261575, ENSG00000261582, ENSG00000261595, ENSG00000261606, ENSG00000261614, ENSG00000261645, ENSG00000261691, ENSG00000261717, ENSG00000261725, ENSG00000261730, ENSG00000261761, ENSG00000261804, ENSG00000261832, ENSG00000261884, ENSG00000261886, ENSG00000262001, ENSG00000262074, ENSG00000262099, ENSG00000262140,
ENSG00000262294, ENSG00000262302, ENSG00000262304, ENSG00000262408, ENSG00000262445, ENSG00000262481, ENSG00000262583, ENSG00000262587, ENSG00000262633, ENSG00000262660, ENSG00000262728, ENSG00000262772, ENSG00000262801, ENSG00000262810, ENSG00000262879, ENSG00000263013, ENSG00000263020, ENSG00000263063, ENSG00000263126, ENSG00000263146, ENSG00000263212, ENSG00000263293, ENSG00000263307, ENSG00000263369, ENSG00000263585,
ENSG00000263620, ENSG00000263627, ENSG00000263709, ENSG00000263809, ENSG00000263884, ENSG00000263917, ENSG00000263934, ENSG00000263958, ENSG00000263963, ENSG00000264057, ENSG00000264066, ENSG00000264070, ENSG00000264116, ENSG00000264148, ENSG00000264187, ENSG00000264289, ENSG00000264300, ENSG00000264350, ENSG00000264431, ENSG00000264443, ENSG00000264488, ENSG00000264527, ENSG00000264538, ENSG00000264545, ENSG00000264575,
ENSG00000264668, ENSG00000264714, ENSG00000264772, ENSG00000264813, ENSG00000264834, ENSG00000264845, ENSG00000264860, ENSG00000264914, ENSG00000264920, ENSG00000264943, ENSG00000264970, ENSG00000265008, ENSG00000265015, ENSG00000265028, ENSG00000265257, ENSG00000265298, ENSG00000265342, ENSG00000265451, ENSG00000265798, ENSG00000265799, ENSG00000265818, ENSG00000265888, ENSG00000265982, ENSG00000266013, ENSG00000266036,
ENSG00000266086, ENSG00000266149, ENSG00000266190, ENSG00000266202, ENSG00000266256, ENSG00000266441, ENSG00000266501, ENSG00000266575, ENSG00000266718, ENSG00000266824, ENSG00000266844, ENSG00000266865, ENSG00000266885, ENSG00000266891, ENSG00000266904, ENSG00000266913, ENSG00000266929, ENSG00000266933, ENSG00000266950, ENSG00000266954, ENSG00000266955, ENSG00000266969, ENSG00000266978, ENSG00000267001, ENSG00000267002,
ENSG00000267022, ENSG00000267036, ENSG00000267046, ENSG00000267047, ENSG00000267048, ENSG00000267059, ENSG00000267110, ENSG00000267120, ENSG00000267121, ENSG00000267125, ENSG00000267140, ENSG00000267144, ENSG00000267150, ENSG00000267165, ENSG00000267173, ENSG00000267174, ENSG00000267179, ENSG00000267188, ENSG00000267191, ENSG00000267199, ENSG00000267209, ENSG00000267228, ENSG00000267261, ENSG00000267265, ENSG00000267268,
ENSG00000267278, ENSG00000267280, ENSG00000267282, ENSG00000267287, ENSG00000267299, ENSG00000267312, ENSG00000267314, ENSG00000267321, ENSG00000267322, ENSG00000267334, ENSG00000267335, ENSG00000267340, ENSG00000267352, ENSG00000267360, ENSG00000267385, ENSG00000267395, ENSG00000267416, ENSG00000267422, ENSG00000267432, ENSG00000267452, ENSG00000267475, ENSG00000267477, ENSG00000267519, ENSG00000267526, ENSG00000267530,
ENSG00000267532, ENSG00000267533, ENSG00000267552, ENSG00000267570, ENSG00000267581, ENSG00000267582, ENSG00000267583, ENSG00000267591, ENSG00000267597, ENSG00000267598, ENSG00000267599, ENSG00000267623, ENSG00000267624, ENSG00000267629, ENSG00000267640, ENSG00000267642, ENSG00000267653, ENSG00000267654, ENSG00000267658, ENSG00000267676, ENSG00000267699, ENSG00000267716, ENSG00000267717, ENSG00000267737, ENSG00000267740,
ENSG00000267748, ENSG00000267750, ENSG00000267751, ENSG00000267760, ENSG00000267764, ENSG00000267778, ENSG00000267779, ENSG00000267827, ENSG00000267852, ENSG00000267858, ENSG00000267905, ENSG00000267938, ENSG00000267952, ENSG00000267986, ENSG00000267990, ENSG00000268049, ENSG00000268061, ENSG00000268107, ENSG00000268133, ENSG00000268157, ENSG00000268163, ENSG00000268173, ENSG00000268186, ENSG00000268230, ENSG00000268266,
ENSG00000268267, ENSG00000268364, ENSG00000268400, ENSG00000268434, ENSG00000268510, ENSG00000268533, ENSG00000268614, ENSG00000268643, ENSG00000268660, ENSG00000268714, ENSG00000268723, ENSG00000268729, ENSG00000268744, ENSG00000268750, ENSG00000268784, ENSG00000268790, ENSG00000268804, ENSG00000268849, ENSG00000268858, ENSG00000268870, ENSG00000268889, ENSG00000268942, ENSG00000268975, ENSG00000268997, ENSG00000269019,
ENSG00000269026, ENSG00000269038, ENSG00000269054, ENSG00000269095, ENSG00000269107, ENSG00000269110, ENSG00000269118, ENSG00000269139, ENSG00000269145, ENSG00000269181, ENSG00000269236, ENSG00000269242, ENSG00000269243, ENSG00000269303, ENSG00000269307, ENSG00000269352, ENSG00000269388, ENSG00000269403, ENSG00000269469, ENSG00000269473, ENSG00000269476, ENSG00000269514, ENSG00000269533, ENSG00000269540, ENSG00000269547,
ENSG00000269580, ENSG00000269590, ENSG00000269646, ENSG00000269737, ENSG00000269749, ENSG00000269755, ENSG00000269800, ENSG00000269859, ENSG00000269921, ENSG00000269954, ENSG00000269961, ENSG00000269968, ENSG00000270008, ENSG00000270024, ENSG00000270069, ENSG00000270084, ENSG00000270132, ENSG00000270136, ENSG00000270149, ENSG00000270177, ENSG00000270248, ENSG00000270249, ENSG00000270257, ENSG00000270269, ENSG00000270281,
ENSG00000270299, ENSG00000270316, ENSG00000270330, ENSG00000270332, ENSG00000270344, ENSG00000270381, ENSG00000270385, ENSG00000270393, ENSG00000270405, ENSG00000270419, ENSG00000270423, ENSG00000270427, ENSG00000270433, ENSG00000270435, ENSG00000270475, ENSG00000270504, ENSG00000270562, ENSG00000270578, ENSG00000270593, ENSG00000270598, ENSG00000270604, ENSG00000270607, ENSG00000270610, ENSG00000270634, ENSG00000270673,
ENSG00000270679, ENSG00000270690, ENSG00000270701, ENSG00000270705, ENSG00000270708, ENSG00000270714, ENSG00000270745, ENSG00000270754, ENSG00000270761, ENSG00000270775, ENSG00000270846, ENSG00000270859, ENSG00000270876, ENSG00000270889, ENSG00000270902, ENSG00000270917, ENSG00000270982, ENSG00000270993, ENSG00000271002, ENSG00000271013, ENSG00000271018, ENSG00000271022, ENSG00000271040, ENSG00000271099, ENSG00000271119,
ENSG00000271150, ENSG00000271159, ENSG00000271173, ENSG00000271175, ENSG00000271180, ENSG00000271192, ENSG00000271200, ENSG00000271220, ENSG00000271253, ENSG00000271335, ENSG00000271353, ENSG00000271361, ENSG00000271362, ENSG00000271380, ENSG00000271414, ENSG00000271418, ENSG00000271430, ENSG00000271443, ENSG00000271484, ENSG00000271495, ENSG00000271538, ENSG00000271565, ENSG00000271576, ENSG00000271581, ENSG00000271616,
ENSG00000271680, ENSG00000271707, ENSG00000271711, ENSG00000271727, ENSG00000271741, ENSG00000271784, ENSG00000271849, ENSG00000271853, ENSG00000271855, ENSG00000271857, ENSG00000271888, ENSG00000271918, ENSG00000271938, ENSG00000271949, ENSG00000271959, ENSG00000271991, ENSG00000272057, ENSG00000272078, ENSG00000272081, ENSG00000272086, ENSG00000272104, ENSG00000272135, ENSG00000272139, ENSG00000272145, ENSG00000272146,
ENSG00000272162, ENSG00000272170, ENSG00000272172, ENSG00000272192, ENSG00000272195, ENSG00000272205, ENSG00000272250, ENSG00000272259, ENSG00000272269, ENSG00000272273, ENSG00000272277, ENSG00000272282, ENSG00000272297, ENSG00000272384, ENSG00000272410, ENSG00000272438, ENSG00000272455, ENSG00000272459, ENSG00000272476, ENSG00000272502, ENSG00000272523, ENSG00000272524, ENSG00000272525, ENSG00000272546, ENSG00000272556,
ENSG00000272562, ENSG00000272617, ENSG00000272619, ENSG00000272645, ENSG00000272647, ENSG00000272657, ENSG00000272662, ENSG00000272663, ENSG00000272677, ENSG00000272679, ENSG00000272692, ENSG00000272693, ENSG00000272710, ENSG00000272721, ENSG00000272724, ENSG00000272734, ENSG00000272741, ENSG00000272752, ENSG00000272762, ENSG00000272772, ENSG00000272789, ENSG00000272822, ENSG00000272853, ENSG00000272869, ENSG00000272888,
ENSG00000272894, ENSG00000272896, ENSG00000272911, ENSG00000272916, ENSG00000272921, ENSG00000272931, ENSG00000272933, ENSG00000272967, ENSG00000272969, ENSG00000272980, ENSG00000272994, ENSG00000273004, ENSG00000273015, ENSG00000273025, ENSG00000273047, ENSG00000273049, ENSG00000273062, ENSG00000273106, ENSG00000273129, ENSG00000273137, ENSG00000273142, ENSG00000273151, ENSG00000273154, ENSG00000273155, ENSG00000273167,
ENSG00000273171, ENSG00000273179, ENSG00000273184, ENSG00000273189, ENSG00000273217, ENSG00000273249, ENSG00000273259, ENSG00000273269, ENSG00000273270, ENSG00000273272, ENSG00000273291, ENSG00000273297, ENSG00000273299, ENSG00000273331, ENSG00000273340, ENSG00000273341, ENSG00000273345, ENSG00000273360, ENSG00000273432, ENSG00000273472, ENSG00000273537, ENSG00000273571, ENSG00000273596, ENSG00000273618, ENSG00000273628,
ENSG00000273654, ENSG00000273674, ENSG00000273677, ENSG00000273724, ENSG00000273734, ENSG00000273782, ENSG00000273796, ENSG00000273812, ENSG00000273900, ENSG00000273961, ENSG00000274024, ENSG00000274086, ENSG00000274114, ENSG00000274154, ENSG00000274167, ENSG00000274173, ENSG00000274259, ENSG00000274269, ENSG00000274293, ENSG00000274310, ENSG00000274322, ENSG00000274396, ENSG00000274414, ENSG00000274430, ENSG00000274502,
ENSG00000274547, ENSG00000274579, ENSG00000274605, ENSG00000274647, ENSG00000274740, ENSG00000274748, ENSG00000274760, ENSG00000274798, ENSG00000274836, ENSG00000274864, ENSG00000274874, ENSG00000274915, ENSG00000274922, ENSG00000274944, ENSG00000275011, ENSG00000275130, ENSG00000275161, ENSG00000275163, ENSG00000275198, ENSG00000275227, ENSG00000275294, ENSG00000275348, ENSG00000275386, ENSG00000275395, ENSG00000275406,
ENSG00000275468, ENSG00000275515, ENSG00000275559, ENSG00000275613, ENSG00000275630, ENSG00000275645, ENSG00000275646, ENSG00000275674, ENSG00000275688, ENSG00000275693, ENSG00000275785, ENSG00000275834, ENSG00000275871, ENSG00000275906, ENSG00000275919, ENSG00000275939, ENSG00000275942, ENSG00000276067, ENSG00000276087, ENSG00000276089, ENSG00000276109, ENSG00000276116, ENSG00000276141, ENSG00000276185, ENSG00000276208,
ENSG00000276210, ENSG00000276302, ENSG00000276332, ENSG00000276418, ENSG00000276470, ENSG00000276494, ENSG00000276528, ENSG00000276556, ENSG00000276609, ENSG00000276685, ENSG00000276722, ENSG00000276784, ENSG00000276805, ENSG00000276859, ENSG00000276919, ENSG00000276958, ENSG00000276972, ENSG00000276991, ENSG00000277013, ENSG00000277035, ENSG00000277041, ENSG00000277066, ENSG00000277072, ENSG00000277108, ENSG00000277112,
ENSG00000277142, ENSG00000277269, ENSG00000277324, ENSG00000277444, ENSG00000277460, ENSG00000277465, ENSG00000277469, ENSG00000277496, ENSG00000277502, ENSG00000277511, ENSG00000277524, ENSG00000277542, ENSG00000277553, ENSG00000277599, ENSG00000277602, ENSG00000277694, ENSG00000277718, ENSG00000277746, ENSG00000277755, ENSG00000277782, ENSG00000277830, ENSG00000277922, ENSG00000277941, ENSG00000277948, ENSG00000277957,
ENSG00000277967, ENSG00000277986, ENSG00000277994, ENSG00000278013, ENSG00000278020, ENSG00000278040, ENSG00000278050, ENSG00000278055, ENSG00000278077, ENSG00000278144, ENSG00000278181, ENSG00000278200, ENSG00000278324, ENSG00000278400, ENSG00000278404, ENSG00000278451, ENSG00000278482, ENSG00000278694, ENSG00000278708, ENSG00000278822, ENSG00000278861, ENSG00000278864, ENSG00000278877, ENSG00000278883, ENSG00000278901
